TGFBR1 (transforming growth factor beta receptor 1)
Homo sapiens, KEA3, The Kinase Library library

Content: substrates predicted from peptide-array kinase motifs

Predicted substrates (679):
PCM1, LAT2, STK26, PIEZO2, NPHP1, RRP9, EIF4G3, MYO10, POLR2M, JRKL, NPM1, RETREG2, TTC4, HYOU1, AKR1C3, XRCC6, MSH6, SYAP1, SENP2, NPAS1, NFKBIA, CHD6, VAMP4, SLU7, PRDM10,
KLHDC4, F5, MRPS16, IGF2R, MIER2, FRA10AC1, BEND3, RAPH1, PRPF40B, HRC, GRAMD4, HDAC2, UTP18, YLPM1, HPS5, POLR3G, ALPK3, CREBZF, CASC3, NASP, KDM2B, GTF2I, RUNDC1, PDAP1, EIF2S2,
MLPH, ESF1, VAMP8, ANTXR1, DMXL1, WASHC3, KCNMB4, WRNIP1, NSMCE4A, RPL22L1, RANBP2, EP400, HP1BP3, CREB1, RRAGB, BECN1, ANXA2, OSTF1, REEP3, ITPRID2, BPTF, EIF1AD, KRI1, PABPC1L2A, DNAJC2,
SEL1L, ATN1, MATR3, INO80, RBM34, MRPL1, WDR75, POP5, CETN2, LRFN1, MKI67, ATAD1, EIF4G2, ATG2B, CTNND1, DTNBP1, KIF26A, CARMIL1, DDX21, PJA1, OS9, SMC4, RBPJ, SRPK1, CHL1,
AATF, IQCB1, ESPL1, DEK, SNX19, KIR3DL1, MCRS1, IWS1, UBR4, RUBCN, CPSF3, LARP1, U2SURP, SUDS3, PML, RRP1B, PWP1, DLGAP4, NOL10, OSBPL5, DDX46, OGA, SETD1B, ARID4B, SURF6,
XPR1, ABT1, MYOM2, TCEAL5, TRAF7, LIN37, BRCA1, SLC39A10, NRBP2, PURB, ZDBF2, MZF1, NAA10, FTSJ3, HNF1A, SCRIB, ZNF511, SOX13, CASZ1, RCOR3, PJA2, LARP7, CTR9, USP14, PCLO,
PRPF38A, RANBP3, RSF1, MIER1, STIMATE, EXO1, USO1, SAP30BP, G3BP1, RTN2, INTS1, KDM5A, MSL3, WBP11, RABGAP1, GIGYF2, NUCLEOLIN, CCAR1, SSRP1, GIT1, MAP7D3, ELOA, RIPK1, ERICH4, MCTP2,
SRCAP, TFIP11, ERCC6L, AEBP2, MYBL2, TSC1, PRDM4, TNRC18, GEMIN5, MDM2, CERS5, UFD1, PAPOLA, CSTF3, SLC6A15, BRF1, SSX3, CPSF2, XPC, RPLP1, THRAP3, TJP1, ARID4A, ANLN, WDR44,
SEC63, PPP1R2B, USP34, SHTN1, THAP12, WWC2, CEP164, SFSWAP, TP53BP1, TGS1, THOC5, BMS1, CAMSAP3, SRRM1, HDLBP, IRAG1, RILP, TAOK3, GOLIM4, NFATC4, RECQL, NCF1, RFX3, ZCRB1, MDN1,
ZBTB1, DCAF8, NEK1, SSX2B, RBM33, SPARCL1, CLN3, PCNP, SMTNL2, MRTO4, CHRM2, SETD1A, BCLAF1, SLC4A1AP, KPNA4, LIG1, NACA, LEO1, CCDC40, IFI16, DLGAP1, SSX1, HDAC6, PLCH1, PWP2,
PDCL, PHLDB2, AQR, GNL2, TAX1BP1, ATRX, KIAA1671, PPP1R1B, MAP1A, MTRES1, NEB, MARCHF7, PATJ, EIF3CL, POGZ, NAP1L1, RREB1, MYBPC1, TYSND1, SMARCA4, TJP2, PNISR, DGKH, ANKRD12, PRMT6,
STIMATE-MUSTN1, ZNF24, NIPBL, DMTF1, FYB1, YJU2, KIDINS220, TJP3, CLGN, STK39, PIK3R1, SZT2, RGPD4, TIAM1, PES1, SNAPC5, KMT2A, SET, ZNF592, RNF213, AHNAK, PPP1R7, HSP90AA1, ZEB1, SCAF11,
PABPC1L2B, CHAMP1, CAST, TADA3, FTSJ1, COIL, G3BP2, SLC7A6OS, NOLC1, MCM10, XRN1, PTK2, ARHGEF11, ADCY9, FAM13A, GTF2F1, OXSR1, TSR1, ZNF777, UBN1, ADIPOR1, ANKS3, ARHGEF26, CTDP1, PSMD2,
UVSSA, CEBPZ, TRIM36, AKAP8, VAT1L, TRIM33, GRWD1, PRPF3, MYH11, PALMD, VHL, NRDC, EEF1B2, DDX10, PRP4K, FTO, GGNBP2, HNF1B, IPO8, CLPX, SMARCAD1, CC2D1A, JADE3, RGPD1, DHX16,
ZMYM4, DNTTIP2, CENPU, RNF7, GAK, CNN3, KDM2A, APPL1, SLC4A2, HDAC1, RPS6KB2, BSN, RAD9A, SFN, SNN, DHX57, CHD3, CHD1, ZEB2, LMBRD1, DENND2B, CTU2, RPLP2, USP42, MCM3,
MIS18BP1, RGPD3, DIS3L2, SF3A1, ERCC6, CERS4, ERBIN, HELLS, KPNA3, CCDC97, ANKHD1, HMOX2, IP6K2, CLNS1A, PSEN2, CALML5, PLEKHG6, PEX19, GPATCH8, CDC37L1, CADPS2, RPRD2, NOP2, NRCAM, SLF2,
ZMYM2, NBAS, PDZD8, VCP, ZNF511-PRAP1, RIC8A, FSIP1, SASH1, PLCE1, BRMS1, MGA, RMDN3, EIF4EBP1, RETREG3, ILF2, ANK2, GTPBP4, PRKD1, ABCF1, MPHOSPH10, RABGAP1L, ST13, PALS1, UBE2O, MAGED4,
FAM174C, PRPF40A, XPO4, ANAPC5, SARNP, BAZ1B, HMGA1, KIF1B, PSMD4, ZBTB3, ANXA6, DNAJC1, CAVIN3, ARHGAP9, MAP1B, SSX7, SNRNP70, ALKBH5, SALL2, DDX55, EPS15, PAXBP1, SVIL, CLIC4, ANXA1,
BLOC1S3, HMX3, RBBP7, GAP43, OTUD4, EXOSC9, GON4L, SAMD14, SRRT, CEP72, CFTR, RPS18, NUCKS1, PRMT3, DDX41, TRMT112, TTN, KMT2B, ESCO2, BIRC6, CERS2, ZBTB2, UBTF, NCAPD2, UBR5,
SGTA, ZFC3H1, TATDN2, USP1, TPR, BIVM-ERCC5, NACA2, PLEKHH3, KIF23, HSP90B1, IGF2BP2, M6PR, PGRMC2, RIOK2, CAVIN4, EML6, LCP2, FBXO46, EIF5B, STK4, EIF3C, ZRANB2, CIRSR, PACSIN1, SH3PXD2A,
INF2, PPFIBP1, ISY1, CHD4, HS1BP3, MAPKBP1, ERCC5, NOM1, SENP6, STARD10, NKX2-2, ENSA, EAPP, TMEM51, CERS6, WASF2, NUPR1, CHGB, ZNF652, STK3, PELP1, CHD9, SCAF8, FAM169A, KDM5C,
LTV1, VTN, CHRDL2, MYH10, MRE11, C2CD5, EIF4G1, DOP1B, EIF5, TPMT, SLC18A1, RER1, KDM4C, DMWD, XRN2, MLLT1, CRAMP1, TACC1, ERCC6L2, BZW2, SUPT6H, MNMIP1, EGFR, USP10, GPATCH11,
MCM2, NPM3, HDGF, ZNF407, AKAP13, BCL2L13, RTF1, KAT6A, SRFBP1, PAGR1, HTATSF1, CBL, ENOX2, BRIP1, LOC102724159, ATG9A, NKAPD1, PLCL1, CCNH, CEP170, HAUS7, SSH1, XRCC1, POLR3GL, POLR2E,
SPAG1, PACSIN3, AKAP12, DCAF5, ABCC4, CLASP2, QSER1, FAM177A1, MDC1, SNIP1, TUBB3, TANK, SMARCA2, WASHC2C, DCTN1, FSD2, CREBBP, GCFC2, TMX4, DSG2, DIAPH1, CEP162, SP100, GPAM, MAGEC1,
EHD2, EIF2B5, SSX2, NAP1L4, ERBB2, TCOF1, MYBBP1A, BNC2, CLIC1, ZNF316, A2M, RCOR2, MEOX2, SLC9A5, SBF1, TMX1, USP39, PRRC2A, WDHD1, HIRIP3, SMARCD3, WASHC2A, RBM25, LNPEP, IKBKB,
RGPD2, RPLP0, CHD7, TOP2A, SNRNP200, FBLN2, SCD5, GCOM1, RCOR1, NEMF, CHM, DYNC2I1, NOL8, STRN4, TRIP12, SUPT5H, FAM161A, MYLK, SCAF1, CAVIN1, PAX7, NEK3, STT3B, EFCAB6, PODXL2,
SPON1, BZW1, PNMA2, BOP1, MAGED4B, MICALL2, HERC2, UTRN, SLC9A7, SLK, DPY19L3, NES, PRRC2B, CCDC106, NCOR1, PPP1R2, SKA3, MAP4K1, CLASP1, SERBP1, CDC37, XRCC4, PAK2, MFAP1, GRIPAP1,
PHTF2, ARHGEF5, BOD1L1, TUBB1
